Organism: Rattus norvegicus
Source: Rat Genome Database Pathway Ontology annotations
Evidence codes: IEP expression pattern; IGI genetic interaction; ISO sequence orthology

Genes annotated directly (5):
- Casp3 (caspase 3): ISO PMID:17082813
- Casp7 (caspase 7): ISO PMID:17082813
- Casp8 (caspase 8): ISO PMID:17082813
- Fas (Fas cell surface death receptor): IEP PMID:17195944
- Faslg (Fas ligand): IGI PMID:16154149

Further genes annotated to more specific terms (83):
- Adam17 (ADAM metallopeptidase domain 17)
- Akt1 (AKT serine/threonine kinase 1)
- Bag4 (BAG cochaperone 4)
- Bid (BH3 interacting domain death agonist)
- Birc2 (baculoviral IAP repeat-containing 2)
- Birc3 (baculoviral IAP repeat-containing 3)
- Btk (Bruton tyrosine kinase)
- Cav1 (caveolin 1)
- Cflar (CASP8 and FADD-like apoptosis regulator)
- Chuk (component of inhibitor of nuclear factor kappa B kinase complex)
- Cltc (clathrin heavy chain)
- Cyld (CYLD lysine 63 deubiquitinase)
- Dap3 (death associated protein 3)
- Ezr (ezrin)
- Fadd (Fas associated via death domain)
- Faim2 (Fas apoptotic inhibitory molecule 2)
- Ikbkb (inhibitor of nuclear factor kappa B kinase subunit beta)
- Ikbkg (inhibitor of nuclear factor kappa B kinase regulatory subunit gamma)
- Itch (itchy E3 ubiquitin protein ligase)
- Madd (MAP-kinase activating death domain)
- Map2k3 (mitogen activated protein kinase kinase 3)
- Map2k4 (mitogen activated protein kinase kinase 4)
- Map2k6 (mitogen-activated protein kinase kinase 6)
- Map2k7 (mitogen activated protein kinase kinase 7)
- Map3k1 (mitogen-activated protein kinase kinase kinase 1)
- Map3k3 (mitogen activated protein kinase kinase kinase 3)
- Map3k5 (mitogen-activated protein kinase kinase kinase 5)
- Map3k7 (mitogen activated protein kinase kinase kinase 7)
- Map4k2 (mitogen activated protein kinase kinase kinase kinase 2)
- Map4k3 (mitogen-activated protein kinase kinase kinase kinase 3)
- Map4k4 (mitogen-activated protein kinase kinase kinase kinase 4)
- Map4k5 (mitogen-activated protein kinase kinase kinase kinase 5)
- Mapk1 (mitogen activated protein kinase 1)
- Mapk10 (mitogen activated protein kinase 10)
- Mapk11 (mitogen-activated protein kinase 11)
- Mapk14 (mitogen activated protein kinase 14)
- Mapk3 (mitogen activated protein kinase 3)
- Mapk8 (mitogen-activated protein kinase 8)
- Mapk9 (mitogen-activated protein kinase 9)
- Nfkb1 (nuclear factor kappa B subunit 1)
- Nrk (Nik related kinase)
- Nsmaf (neutral sphingomyelinase activation associated factor)
- Pdpk1 (3-phosphoinositide dependent protein kinase-1)
- Pik3ca (phosphatidylinositol-4,5-bisphosphate 3-kinase, catalytic subunit alpha)
- Pik3cb (phosphatidylinositol-4,5-bisphosphate 3-kinase, catalytic subunit beta)
- Pik3cd (phosphatidylinositol-4,5-bisphosphate 3-kinase, catalytic subunit delta)
- Pik3r1 (phosphoinositide-3-kinase regulatory subunit 1)
- Pik3r2 (phosphoinositide-3-kinase regulatory subunit 2)
- Pik3r3 (phosphoinositide-3-kinase regulatory subunit 3)
- Prkci (protein kinase C, iota)
- Prkcz (protein kinase C, zeta)
- Rack1 (receptor for activated C kinase 1)
- Rbck1 (RANBP2-type and C3HC4-type zinc finger containing 1)
- Rela (RELA proto-oncogene, NF-kB subunit)
- Rfc1 (replication factor C subunit 1)
- Rffl (ring finger and FYVE-like domain containing E3 ubiquitin protein ligase)
- Ripk1 (receptor interacting serine/threonine kinase 1)
- Rnf11 (ring finger protein 11)
- Rnf31 (ring finger protein 31)
- Sharpin (SHANK-associated RH domain interactor)
- Smpd1 (sphingomyelin phosphodiesterase 1)
- Smpd2 (sphingomyelin phosphodiesterase 2)
- Sqstm1 (sequestosome 1)
- Src (SRC proto-oncogene, non-receptor tyrosine kinase)
- Stat1 (signal transducer and activator of transcription 1)
- Syk (spleen associated tyrosine kinase)
- Tab1 (TGF-beta activated kinase 1/MAP3K7 binding protein 1)
- Tab2 (TGF-beta activated kinase 1/MAP3K7 binding protein 2)
- Tab3 (TGF-beta activated kinase 1 (MAP3K7) binding protein 3)
- Tax1bp1 (Tax1 binding protein 1)
- Tnf (tumor necrosis factor)
- Tnfaip3 (TNF alpha induced protein 3)
- Tnfrsf10b (TNF receptor superfamily member 10b)
- Tnfrsf1a (TNF receptor superfamily member 1A)
- Tnfrsf1b (TNF receptor superfamily member 1B)
- Tnfrsf22 (tumor necrosis factor receptor superfamily, member 22)
- Tnfsf10 (TNF superfamily member 10)
- Tnik (TRAF2 and NCK interacting kinase)
- Tradd (TNFRSF1A-associated via death domain)
- Traf1 (TNF receptor-associated factor 1)
- Traf2 (Tnf receptor-associated factor 2)
- Traf5 (TNF receptor-associated factor 5)
- Txn1 (thioredoxin 1)

Pathway: extrinsic apoptotic pathway
The apoptotic pathway involving the death receptors-mediated route of caspase activation. Members of the tumor necrosis superfamily such as the better known Tnf-alpha (Tnf), Fas ligand or Trail elicit apoptosis via receptor-associated adapters.
Identifier: PW:0000106
Parent terms: is a apoptotic cell death pathway
Child terms with annotated genes: tumor necrosis factor mediated signaling pathway (54); FasL mediated signaling pathway (38); Trail mediated signaling pathway (28)
